protein localization to cell-cell junction
Macaca mulatta, Gene Ontology annotations

A process in which a protein is transported to, or maintained, in a location within a cell-cell junction.

Identifier: GO:0150105
Parent terms: is a protein localization to cell junction
Child terms with annotated genes: protein localization to tricellular tight junction (2); protein localization to adherens junction (3); protein localization to bicellular tight junction (3)
Aspect: biological process
Evidence codes: IBA biological aspect of ancestor; IEA electronic annotation

Genes annotated directly (5):
- TJP1 (tight junction protein 1): involved in, IBA
- TJP3 (tight junction protein 3): involved in, IBA
- HEPACAM (hepatic and glial cell adhesion molecule): involved in, IBA; IEA
- CGNL1 (cingulin like 1): involved in, IBA; IEA
- TJP2 (tight junction protein 2): involved in, IBA

Genes annotated directly: involved in, IEA (4):
- JAK1 (Janus kinase 1)
- ARHGEF18 (Rho/Rac guanine nucleotide exchange factor 18)
- DSP (desmoplakin)
- PAK2 (p21 (RAC1) activated kinase 2)

Further genes annotated to more specific terms (8):
- A0A1D5QGH4
- ACTB (actin beta)
- ACTG1 (actin gamma 1)
- CDH5 (cadherin 5)
- F11R (F11 receptor)
- ILDR1 (immunoglobulin like domain containing receptor 1)
- LSR (lipolysis stimulated lipoprotein receptor)
- MPP7 (MAGUK p55 scaffold protein 7)
